OTX2 (orthodenticle homeobox 2)
Homo sapiens, ChEA3 tissue library, hematopoietic

Content: genes co-expressed with the factor in samples of this tissue

Co-expressed genes (300):
SOX2, C2CD4C, POU5F1, SOX14, DUSP9, KIF1A, GPC3, EEF1A2, EMILIN3, HOXC13, PEG10, COL2A1, NKX2-2, NKX6-1, GBX1, PALM3, SMIM10L2A, GPC4, KCNS3, SOX21, CAMSAP3, ART5, GPRC5B, SHISA3, LINGO1,
GABRA5, TMEM59L, SALL3, GSTM3P1, SYPL2, RP11-746P2.3, C1QL4, GOLGA2P7, NALF2, ELOVL2, FAM131C, SMTNL2, PRIMA1, DAZL, VAX2, SLC7A3, RP11-178C3.8, KCNJ4, PTPRU, COL26A1, RPRM, HOXD13, SH2D5, GNG13, LHX2,
TUBB2B, CNN2P12, IRS4, FA2H, CCNO, RPL4, EFNA2, C1QL1, SLC26A10P, KISS1R, VWA1, TMEM54, RP11-713C19.1, CBS, DPYSL5, CDX2, LGR4, SAPCD2, CRYBB3, HS6ST2, RP11-472G23.3, FEZF1, CD276, BRSK2, SCARF2,
PACSIN3, MDK, POU3F2, UCHL1, RP11-5P18.10, PKM, LGI2, EFNB1, PRSS35, SALL1, RIMS4, ASPNAT, HOXD12, NKX3-2, B4GALNT4, CACNA2D2, PLAAT1, FOXD3, PFN2, KB-1269D1.8, PPP4R4, COL4A6, KLHL17, JAG2, SMARCA1,
HOXA13, TENM3, TRIM9, ADAM11, EN2, RCOR2, FOXA1, DLX5, ALX1, WNK2, KLRG2, KLHL25, PGRMC1, B4GALNT3, CCKBR, AC007325.2, IRX2-DT, WLS, TOMM40, PCDHB5, DAB2IP, CERS1, ANO4, UBE2SP1, MYO10,
EPOP, PRSS3P4, RP11-364B14.3, RP11-573D15.1, GPR37, PSAT1, SYT6, HSPA12A, ELOVL4, PLK1, FGF4, PRSS12, FZD9, FBXO2, AEN, OLFM2, GBX2, MARCKSL1, FOXN4, TLX1, PAX2, CTXN1, TUBA1C, PDPN, ZNF536,
TEAD2, SLC4A11, HOXD4, LPCAT1, VPS37D, ARHGAP36, SOWAHA, HSD11B2, NLGN2, CDS1, B4GALNT1, FNDC4, UBE2S, LYPD6, IGFBPL1, DPYSL4, DAG1, CLDN3, ARHGEF25, RP11-152F13.10, CDO1, DMRTA2, ATOH1, SPINDOC, RP11-182J1.11,
AC009133.23, ARHGAP39, TBCD, HS3ST6, NES, KCTD8, NONO, PRR36, CELSR2, SMIM10L2B, RAB15, ABCG4, CBARP, BHLHA9, RAC3, PCBP4, OGDHL, MSI1, ATP6V0E2, MARK1, RBM24, ASIC1, SOX8, EIF5A, SLC6A8,
DBN1, GDI1, FBXL7, LRRN1, ABCA3, IGF2BP1, FIGNL2, ERICH5, PDZD4, IL9, PLCG1, PPP1R1A, EIF4A1, POU3F1, CEP170B, UBA1, LMNB2, IQCJ-SCHIP1, CMTM4, SP5, PTMS, SCRN1, KLC2, NOC2L, ARHGEF16,
MAPK4, POU3F3, GDF1, GLI3, PRPS1, SHC2, FGFR1, FTH1P19, NELL2, CDK16, ZNF664, PTPRF, FBLN1, LSM4, CKB, FHOD3, STIP1, NKX2-4, SAE1, ZBTB45P2, EVX1, SENP3, FBN2, NACC1, LIN28B,
DLX4, TBC1D16, RTN4RL1, LHX1, UBL4A, SLC38A5, NUAK1, KIRREL2, LSR, SRRM3, PIANP, CDC20, CARM1, SPTBN2, KITLG, LLGL1, PSMD3, EMD, PGAM1, CDC42BPB, HSPA8, CALM3, NXPH4, DHFR, SH3PXD2B,
WSCD1, TMSB15A, NPTX1, JPT2, CACNG7, SMS, NUS1P2, COX5A, PSRC1, TRAP1, KCNG3, NUDT11, VANGL2, FSCN1, RP11-328P23.2, AC009336.19, LBX1, NKX1-2, NT5DC2, RP1-169P22.2, APBB1, NR2F6, HOXC11, HSP90AA1, NSMF
